# compound D24 [PMID: 24374347]

Organism: Homo sapiens
Source: Probes & Drugs

Targets (5):
- FTL (ferritin light chain): biochemical pActivity 4.3
- KDM4E (lysine demethylase 4E): biochemical pActivity 4.4
- ALDH1A1 (aldehyde dehydrogenase 1 family member A1): biochemical pActivity 4.75
- SGMS2 (sphingomyelin synthase 2): inhibitor; biochemical pActivity 4.91; cellular pActivity 4.91
- FBXO3 (F-box protein 3): biochemical pActivity 4.8
